# phosphatidylinositol kinase activity

Organism: Macaca mulatta
Source: Gene Ontology annotations
Aspect: molecular function
Evidence codes: IEA electronic annotation

Catalysis of the reaction: ATP + a phosphatidylinositol = ADP + a phosphatidylinositol phosphate.

Genes annotated directly: enables, IEA (10):
A0A5F8A3Q1, PIKFYVE, PIP4K2C, PIP4K2B, PIP5K1A, PIK3C3, PIP4K2A, PIP5K1B, PIP5K1C, PIP5KL1

Further genes annotated to more specific terms (14):
ATM, HOGA1, PI4K2A, PI4K2B, PI4KA, PI4KB, PIK3C2A, PIK3C2B, PIK3C2G, PIK3CA, PIK3CB, PIK3CD, PIK3CG, PIK3R6

Identifier: GO:0052742
Synonyms: 1-phosphatidylinositol kinase activity
Parent terms: is a lipid kinase activity; is a phosphotransferase activity, alcohol group as acceptor
Child terms with annotated genes: 1-phosphatidylinositol-3-phosphate 5-kinase activity (1); 1-phosphatidylinositol 4-kinase activity (5); 1-phosphatidylinositol-3-kinase activity (9); 1-phosphatidylinositol-4-phosphate 5-kinase activity (9); 1-phosphatidylinositol-5-phosphate 4-kinase activity (3); 1-phosphatidylinositol-4-phosphate 3-kinase activity (7); 1-phosphatidylinositol-4,5-bisphosphate 3-kinase activity (6); 1-phosphatidylinositol-5-kinase activity (1)
